Organism: Homo sapiens
Source: Enrichr library DepMap WG CRISPR Screens Sanger CellLines 2019
Set type: genes whose CRISPR knockout reduces the fitness of a cancer cell line
Resource: https://depmap.org/

Genes (443):
ABHD17B, ACLY, ACO2, ACTR3, ACTR3C, ACVR2A, ADAM21, AHCY, AHCYL1, AMD1, AMY1B, ANAPC15, ANGPTL3, ANLN, AP1S2, ARID2, ARL5A, ARPC2, ARPC3, ARSK, ASPM, ATAD1, ATF1, ATP5F1B, ATP5F1C,
ATP5ME, ATP5PB, ATP5PD, ATP5PF, BAP1, BCS1L, BDP1, BIRC6, BIRC8, BMI1, BOD1L1, BORA, BRD8, C1orf54, CAD, CASTOR3P, CCAR1, CCDC112, CCDC174, CCDC82, CCP110, CDK12, CDK6, CENATAC, CFAP20,
CFHR3, CFL1, CFLAR, CHFR, CIP2A, CNOT9, COQ4, COX11, COX6C, COXFA4L3, CRIPTO, CSNK2A1, CT83, CTPS1, CTU1, CXCL11, CYB5R4, CYFIP1, CYP4Z1, DCP2, DDX42, DDX51, DEFB125, DEFB129, DEPDC1,
DHRSX, DHX30, DHX33, DIS3L2, DLD, DMRTC1, DNAJA1, DNM1L, DNMT1, DPAGT1, DPM1, DPPA3, DYNLL1, EAPP, EEF2KMT, EGFR, EIF3H, EIF4G1, EIF4G2, EIF4H, ELMOD2, ELP2, ELP5, ENAH, ERCC6L,
FAF2, FAIM, FAM13A, FAM168A, FAM204A, FAM91A1, FBXO11, FBXO43, FDPS, FECH, FIS1, FMC1-LUC7L2, FTSJ3, FZD5, GADD45GIP1, GAGE12H, GATA3, GATB, GFPT1, GLOD5, GMNN, GNAQ, GNG11, GPATCH1, GPX4,
GTF2H2, GTF2IRD2, GTF3C3, GTF3C4, GTF3C5, GYPB, GYPE, H2AB1, H2AC18, H2AC20, H2AX, H2BC21, H3C1, H3C11, H3C15, H4C11, HBP1, HBS1L, HEPN1, HGS, HIGD2A, HIRA, HMGN1, HMGN5, HMHB1,
HMMR, HNRNPA2B1, HNRNPF, HNRNPM, HSF1, HSF2BP, HSFY1, HSP90B1, HUS1, HUWE1, HYOU1, ID1, IDH3A, IFNK, IGLON5, ILK, IMPDH2, INTS10, INTS13, INTS15, INTS5, IPCEF1, IPO7, IPO9, KANSL1,
KDM2A, KIFBP, KLF3, KRAS, KRT83, KRT86, KRTAP12-4, KRTAP25-1, KRTAP4-8, KRTAP5-3, KRTAP9-6, LARP1B, LCE1B, LCE2B, LCE3D, LGALS9, LIG1, LRRK2, LSM10, LUC7L2, LYPD6B, MAEA, MALL, MARCHF5, MAU2,
MBD3L3, MBTPS1, MBTPS2, MCMDC2, MCPH1, MED19, MED29, METAP1, METTL15, MICOS10, MIX23, MMS19, MRGBP, MRPL38, MRPL42, MRPL43, MRPL47, MRPL50, MRPL55, MRPS16, MRPS18A, MRPS18C, MRPS25, MRPS33, MRPS5,
MRPS6, MTERF3, MTRF1, MYBL2, MYSM1, NAMPT, NARS2, NASP, NBN, NCKAP1, NDE1, NDUFA3, NDUFA5, NDUFA9, NDUFAB1, NDUFAF1, NDUFAF2, NDUFAF3, NDUFB7, NDUFS7, NELFA, NFE2L2, NFYA, NFYB, NISCH,
NOC4L, NOP53, NOTCH2NLA, NPEPPS, NRBF2, NSMCE1, NSMCE2, NSMCE3, NSMCE4A, NUDCD3, NUP58, NXT1, OCM, OGDH, OIP5, OSBP, PAF1, PCM1, PDCD2, PDCL2, PDSS1, PELO, PFAS, PFDN4, PHF23,
PHGR1, PIK3C3, PKN2, PLA2G10, PNISR, POLQ, POLR1G, POLR3G, POLRMT, POTEF, PPIL1, PPME1, PPP1CA, PPP1R15B, PPP2CA, PPP2R5C, PPP3R1, PPP4R2, PRDX3, PRPF39, PSMC5, PSMD8, PSMG1, PTGES3, PTMA,
PTP4A1, QRSL1, RAB28, RAB6A, RAB7A, RANBP2, RAP1B, RARS2, RBM10, RBM48, REDIC1, REV3L, RFWD3, RGP1, RGPD4, RIC1, RNASEK, RNF4, RNLS, RPAIN, RPL10, RPN1, RRAGC, RUMY4, S100G,
SART1, SCAF11, SCAP, SCGB1C1, SDCBP, SDHB, SFSWAP, SHOC2, SIGLEC11, SKA3, SKAP2, SKP2, SLC35A3, SLC39A10, SLC4A7, SLC7A2, SLF1, SLF2, SLTM, SMAD2, SMIM19, SNAP23, SNRNP48, SNRPC, SNX16,
SPRR2D, SPTLC1, SREK1IP1, SRP72, SRSF6, SSX1, SSX5, ST3GAL6, STAG2, STEAP2, STK3, STX4, TAF13, TAF8, TBCC, TBP, TCEAL7, TCERG1, TCP11X2, TELO2, TGIF1, TGIF2-RAB5IF, THAP12, THG1L, THRAP3,
TIMMDC1, TLK2, TMEM184C, TMEM242, TMEM258, TNPO1, TRIM37, TRIM48, TRNAU1AP, TRPM7, TSEN54, TTC19, TUBB4B, TUBG2, TUT7, TXNL1, TYMS, UAP1, UBA3, UBA5, UBA6, UBE2H, UBE2N, UBE2S, UBE2W,
UMPS, UPK3BL1, UROD, USP36, USP8, UTP23, VCX2, VHL, VIPR1, VPS13D, VPS16, VPS26A, VPS37A, VPS4A, VPS4B, VPS50, VPS72, WBP1, WDR24, WDR7, WDR73, XAGE3, XRCC4, XRN1, YAP1,
YARS2, YEATS4, YES1, YPEL5, YWHAE, ZCRB1, ZMAT5, ZNF404, ZNF429, ZNF479, ZNF559, ZNF574, ZNF676, ZNF706, ZNF730, ZNF790, ZNF98, ZRSR2

Set: Capan-1
